Relations of Homo sapiens GLIS3 in curated interaction databases, through Pathway Commons

GLIS3 interacts with BAG3 (IntAct/BioGRID) [PMID 32296183]; CIB1 (IntAct/BioGRID) [PMID 32296183]; CLNK (IntAct/BioGRID) [PMID 25814554]; DDX39A (BioGRID) [PMID 32393512]; DNAJA1 (BioGRID) [PMID 26147758]; ENO1 (IntAct/BioGRID) [PMID 23414517]; ISL1 (BioGRID) [PMID 26147758]; ITCH (BioGRID) [PMID 26147758]; KRTAP6-1 (IntAct/BioGRID) [PMID 32296183]; NEDD4 (BioGRID) [PMID 26147758]; NEK6 (IntAct/BioGRID) [PMID 32296183]; NUP35 (BioGRID) [PMID 32344865]; PRMT5 (BioGRID) [PMID 26147758]; RIGI (BioGRID) [PMID 32513696]; SMURF2 (BioGRID) [PMID 26147758]; SOX2 (IntAct/BioGRID) [PMID 23667531]; SUFU (IntAct/BioGRID/HPRD) [PMID 16189514, 20211142, 21543335, 26147758]; TRAF1 (IntAct/BioGRID) [PMID 32296183]; TRIB3 (IntAct/BioGRID) [PMID 32296183]; TRIP6 (IntAct/BioGRID) [PMID 32296183]; YAP1 (IntAct/BioGRID) [PMID 35044719].
GLIS3 is in a complex with SUFU (CORUM) [PMID 21543335].